Organism: Schizosaccharomyces pombe
Source: PomBase single-locus phenotype annotations

Genes whose perturbation gives this phenotype (1):
- sep1 (DNA-binding forkhead transcription factor Sep1): sep1delta (deletion, Chromatin immunoprecipitation experiment) PMID:25847133

Phenotype: decreased chromatin binding at mitotically up-regulated genes
A molecular function phenotype in which occurrence of chromatin binding by a gene product (usually a protein) is decreased at specific genes that are transcriptionally up-regulated during mitosis.
Identifier: FYPO:0004877
Synonyms: decreased chromatin binding at mitotically upregulated gene; reduced chromatin binding at mitotically up-regulated genes
Parent terms: is a decreased chromatin binding
